# HULC complex

Organism: Arabidopsis thaliana
Source: Gene Ontology annotations
Aspect: cellular component
Evidence codes: IBA biological aspect of ancestor

A ubiquitin ligase complex that contains two RING finger proteins, which have ubiquitin ligase activity, in addition to a protein with ubiquitin-conjugating enzyme activity; catalyzes the ubiquitination of histone H2B at lysine 119 (or the equivalent residue). In Schizosaccharomyces the subunits are Rhp6, Shf1, Brl2/Rfp1 and Brl1/Rfp2.

Genes annotated directly (2):
- HUB1 (histone mono-ubiquitination 1): part of, IBA
- HUB2 (histone mono-ubiquitination 2): part of, IBA

Identifier: GO:0033503
Parent terms: is a ubiquitin ligase complex; is a ubiquitin conjugating enzyme complex; part of chromatin
